mitochondrial complex IV deficiency nuclear type 14
Rattus norvegicus, Rat Genome Database disease ontology annotations

A COX deficiency, benign infantile mitochondrial myopathy that has material basis in compound heterozygous mutation in the COA3 gene on chromosome 17q21.2.

Identifier: DOID:0070499
Synonyms: COA3-RELATED CONDITION; MC4DN14
Parent terms: is a autosomal recessive disease; is a COX deficiency, benign infantile mitochondrial myopathy
Evidence codes: ISO sequence orthology

Genes annotated directly (1):
- Coa3 (cytochrome C oxidase assembly factor 3): ISO from OMIM; ISO from ClinVar PMID:25741868
